positive regulation of axonogenesis
Canis lupus familiaris, Gene Ontology annotations

Any process that activates or increases the frequency, rate or extent of axonogenesis.

Identifier: GO:0050772
Synonyms: up regulation of axonogenesis; up-regulation of axonogenesis; upregulation of axonogenesis
Parent terms: is a positive regulation of cell projection organization; is a positive regulation of neurogenesis; is a regulation of axonogenesis
Regulates: positively regulates axonogenesis
Child terms with annotated genes: positive regulation of axon extension (13); positive regulation of collateral sprouting (1)
Aspect: biological process
Evidence codes: IBA biological aspect of ancestor; IEA electronic annotation

Genes annotated directly: involved in, IEA (4):
- PLXNB2 (plexin B2)
- PLXNB3 (plexin B3)
- SEMA4D (semaphorin 4D)
- SHOX2 (SHOX homeobox 2)

Genes annotated directly: involved in, IBA; IEA (5):
- CHODL (chondrolectin)
- MAP6 (microtubule associated protein 6)
- PLXNB1 (plexin B1)
- PLXNC1 (plexin C1)
- PLXND1 (plexin D1)

Further genes annotated to more specific terms (14):
MAP3K13, DBNL, BDNF, ISLR, TWF2, BMPR2, CDKL5, ZFYVE27, SEMA7A, TRPV2, DSCAM, POU4F2, VIM, ISLR2
